Relations of Homo sapiens CD47 in curated interaction databases, through Pathway Commons

CD47 interacts with AGPAT1 (BioGRID) [PMID 33961781]; APP (IntAct) [PMID 32814053]; AQP1 (IntAct) [PMID 23219802]; ATP2B4 (IntAct) [PMID 23219802]; BCAR1 (BioGRID) [PMID 33001583]; BIRC3 (BioGRID) [PMID 30948266]; BNIP3 (BioGRID/HPRD) [PMID 12690108]; BSCL2 (IntAct/BioGRID) [PMID 26186194, 28514442]; CCR1 (BioGRID) [PMID 33961781]; CDKN3 (BioGRID) [PMID 33961781]; CTNNB1 (BioGRID) [PMID 29463646]; ELAVL1 (BioGRID) [PMID 19322201]; EMP3 (BioGRID) [PMID 33961781]; EPB42 (HPRD) [PMID 12176912]; FBXO2 (BioGRID) [PMID 33961781]; FCER2 (HPRD) [PMID 10037797]; FLOT1 (IntAct) [PMID 23219802]; FLOT2 (IntAct) [PMID 23219802]; FZD4 (BioGRID) [PMID 33961781]; GNAI1 (HPRD) [PMID 11306274]; GNAQ (BioGRID) [PMID 21125662]; GNAS (BioGRID) [PMID 21125662]; GNB3 (BioGRID) [PMID 21125662]; GRAMD1B (BioGRID) [PMID 33961781]; ICAM4 (IntAct) [PMID 23219802].
CD47 interacts with IPPK (IntAct/BioGRID) [PMID 28514442]; ITGA2 (BIND/IntAct/HPRD) [PMID 9529384, 10397731]; ITGA2B (HPRD) [PMID 9169439]; ITGA4 (HPRD) [PMID 15292185]; ITGAV (HPRD) [PMID 10037797, 10549293]; ITGB1 (BIND/IntAct/BioGRID/HPRD) [PMID 9529384, 10397731, 15292185]; ITGB3 (HPRD) [PMID 9169439, 10037797, 10549293]; KLRG2 (IntAct/BioGRID) [PMID 28514442, 33961781]; KRTCAP3 (BioGRID) [PMID 33961781]; LGALS8 (IntAct/BioGRID) [PMID 26186194, 28514442, 33961781]; LGALS9 (IntAct/BioGRID) [PMID 26186194, 28514442, 31995728, 33961781]; LGALS9C (IntAct/BioGRID) [PMID 26186194, 28514442]; LILRB4 (IntAct/BioGRID) [PMID 28514442, 33961781]; LPAR1 (BioGRID) [PMID 26186194]; LPAR2 (BioGRID) [PMID 33961781]; MTIF3 (IntAct/BioGRID) [PMID 32296183]; MUC1 (IntAct/BioGRID) [PMID 32296183]; P2RY2 (HPRD) [PMID 11331301]; PKM (BioGRID) [PMID 29463646]; PTK2 (HPRD) [PMID 9169439]; PVR (IntAct/BioGRID) [PMID 32296183]; RETREG3 (IntAct/BioGRID) [PMID 26186194, 28514442, 33961781]; RHAG (HPRD) [PMID 8563755]; RIGI (BioGRID) [PMID 32513696]; RNF4 (BioGRID) [PMID 29180619].
CD47 interacts with S1PR1 (IntAct/BioGRID) [PMID 28514442, 33961781]; SET (IntAct/DIP) [PMID 25896326]; SIRPA (IntAct/BioGRID/HPRD) [PMID 9872987, 17070842, 33961781]; SIRPB1 (IntAct) [PMID 17070842]; SIRPG (IntAct) [PMID 15383453]; SLC14A1 (IntAct) [PMID 23219802]; SLC1A5 (IntAct/BioGRID) [PMID 28514442, 33961781]; SLC29A1 (IntAct) [PMID 23219802]; SLC2A1 (IntAct) [PMID 23219802]; SLC34A2 (BioGRID) [PMID 33961781]; SLC4A1 (IntAct) [PMID 23219802]; SLC7A14 (BioGRID) [PMID 33961781]; SMARCA4 (BioGRID) [PMID 29463646]; STOM (IntAct) [PMID 23219802]; SYNE4 (IntAct/BioGRID) [PMID 25416956]; TCF4 (BioGRID) [PMID 29463646]; TEX101 (IntAct/BioGRID) [PMID 30097533]; TGOLN2 (BioGRID) [PMID 35696571]; THBS1 (BIND/HPRD) [PMID 9169439, 15700281]; TM4SF18 (IntAct/BioGRID) [PMID 28514442, 33961781]; TMEM128 (IntAct/BioGRID) [PMID 28514442]; TMEM167B (IntAct/BioGRID) [PMID 32296183]; TMEM185A (BioGRID) [PMID 33961781]; TMEM243 (BioGRID) [PMID 33961781]; TP53 (BioGRID) [PMID 32807901].
CD47 interacts with TRIM67 (BioGRID) [PMID 36215168]; TSPAN15 (BioGRID) [PMID 33961781]; TSPAN5 (IntAct/BioGRID) [PMID 26186194, 28514442, 33961781]; TYROBP (BioGRID) [PMID 33961781]; UBQLN1 (BioGRID/HPRD) [PMID 10549293, 21125662]; VIPR1 (BioGRID) [PMID 33961781]; WASF3 (IntAct/BioGRID) [PMID 28514442].
CD47 is in a complex with CD9 (CORUM) [PMID 10429193]; FCER2 (CORUM) [PMID 10037797]; GP1BA (CORUM) [PMID 10429193]; ITGA2 (CORUM) [PMID 10397731]; ITGA2B (CORUM) [PMID 9169439, 10429193]; ITGA4 (CORUM) [PMID 15292185]; ITGAV (CORUM) [PMID 7691831, 10037797]; ITGB1 (CORUM) [PMID 10397731, 15292185]; ITGB3 (CORUM) [PMID 7691831, 9169439, 10037797, 10429193]; PTK2 (CORUM) [PMID 9169439]; SRC (CORUM) [PMID 9169439].